absent thyroid follicular cells
Mus musculus, Mouse Genome Informatics, Mammalian Phenotype annotations of single-gene genotypes

absence of the thyroxine-producing follicular cells derived from the thyroid diverticulum which evaginates from the endodermal epithelium of the embryonic pharyngeal floor

Identifier: MP:0004660
Parent terms: is a abnormal thyroid follicular cell morphology

Genes whose perturbation gives this phenotype (1):
- Pax8 (paired box 8): Pax8<tm1Pgr>/Pax8<tm1Pgr> PMID:9590297
